Organism: Rattus norvegicus
Source: Alliance of Genome Resources disease annotations
Evidence codes: IEA electronic annotation

Associated genes (1):
- Cox6a2 (cytochrome c oxidase subunit 6A2): implicated via orthology, IEA based on COX6A2 (Hsa)

Disease: mitochondrial complex IV deficiency nuclear type 18
A COX deficiency, benign infantile mitochondrial myopathy that has material basis in homozygous or compound heterozygous mutation in the COX6A2 gene on chromosome 16p11.2.
Identifier: DOID:0070503
Synonyms: COX6A2-related condition; MC4DN18
Parent terms: is a autosomal recessive disease; is a COX deficiency, benign infantile mitochondrial myopathy
